# all-trans-retinyl-ester hydrolase, 11-cis retinol forming activity (GO:0052885)

Organism: Homo sapiens
Source: miEAA, GO Annotations indirect mature

microRNAs (2):
- hsa-miR-335-5p
- hsa-miR-32-5p
